ectoplacental cone
Homo sapiens, Harmonizome dataset TISSUES Text-mining Tissue Protein Expression Evidence Scores

The thickened trophoblast of the blastocyst in rodents that becomes the fetal portion of the placenta. (BRENDA Tissue and Enzyme Source Ontology, BTO_0001715)

Set type: tissue
Association: protein-tissue associations from automated text-mining of biomedical literature
Measurement: association by text-mining

Genes (95):
ASCL2, GJB3, AHNAK, EMILIN1, ELF5, BPTF, FGF4, PCDH12, TLE2, MPEG1, NCF2, TLE3, SH3GL1, PLAC1, ESX1, PEX19, POU2F1, CSH1, GJA1, CTSL, HES3, CSH2, NOTCH2NLA, NOTCH2, DNMT3L,
NCF4, MMP9, BLVRA, OCM2, OCM, FHL1, CTSS, PGM3, LALBA, AREG, FGFR2, SLC7A5, PCSK2, TIMP2, UNK, CXCL14, NPAT, MMP2, IL16, AKR1C1, GPX2, CUBN, NFKB1, CYBB, AHCY,
FLT1, HOXA10, DLL1, PRF1, EOMES, FN1, HTRA1, PTBP1, CDH1, GP2, GLO1, ADRA1B, SOD3, DLL4, ANGPTL4, PRL, ADRA1A, CCN1, PRNP, FGF1, CAMK2B, PTHLH, JAG2, GPX3, IGF2,
M6PR, MMP3, HAND1, CTSB, KLRB1, GJB2, IL11, CYP2B6, RELB, CYBA, DSP, HLA-E, PLAU, MPL, MTR, DLK1, CLU, S100A8, CCND3, LRP2
